Organism: Homo sapiens
Source: DisGeNET, all sources
Class: Disease or Syndrome

Score below 0.1, mostly text-mined (10):
FGF23, FGFR1, ATP2A1, CTNNB1, TNFRSF11B, SLC16A1, SOX9, SATB2, MCAT, MCPH1

Disease: Premenstrual Tension
UMLS: C0376356
